# calcium:proton antiporter activity (GO:0015369)

Organism: Homo sapiens
Source: miEAA, GO Annotations indirect mature

microRNAs (89):
hsa-miR-448, hsa-miR-218-5p, hsa-miR-6776-5p, hsa-miR-30c-2-3p, hsa-miR-6867-5p, hsa-miR-509-3-5p, hsa-miR-6788-5p, hsa-miR-6808-5p, hsa-miR-509-5p, hsa-miR-4293, hsa-miR-3913-5p, hsa-miR-5002-5p, hsa-miR-1913, hsa-miR-26b-5p, hsa-miR-193b-3p, hsa-miR-4418, hsa-miR-31-5p, hsa-miR-7846-3p, hsa-miR-542-3p, hsa-miR-636, hsa-miR-18a-3p, hsa-miR-1273h-5p, hsa-miR-4742-3p, hsa-miR-6513-5p, hsa-miR-6742-3p,
hsa-miR-3159, hsa-miR-155-5p, hsa-miR-1262, hsa-miR-4686, hsa-miR-217-5p, hsa-miR-4793-3p, hsa-miR-324-3p, hsa-miR-92b-3p, hsa-miR-6807-3p, hsa-miR-30c-1-3p, hsa-miR-450a-1-3p, hsa-miR-6746-5p, hsa-miR-4325, hsa-miR-5700, hsa-miR-940, hsa-miR-32-5p, hsa-miR-6840-3p, hsa-miR-4722-5p, hsa-miR-6736-5p, hsa-miR-6780a-5p, hsa-miR-3189-5p, hsa-miR-7703, hsa-miR-6512-3p, hsa-miR-4758-3p, hsa-miR-6771-5p,
hsa-miR-3689a-3p, hsa-miR-331-3p, hsa-miR-25-3p, hsa-miR-8085, hsa-miR-661, hsa-miR-508-5p, hsa-miR-374b-5p, hsa-miR-3664-5p, hsa-miR-4524a-3p, hsa-miR-877-3p, hsa-miR-92a-3p, hsa-miR-3689b-3p, hsa-miR-6878-5p, hsa-miR-6893-5p, hsa-miR-3675-3p, hsa-miR-1272, hsa-miR-5699-5p, hsa-miR-6731-5p, hsa-miR-1827, hsa-miR-23b-3p, hsa-miR-6779-5p, hsa-miR-766-3p, hsa-miR-3192-5p, hsa-miR-30b-3p, hsa-miR-520f-5p,
hsa-miR-122-3p, hsa-miR-4701-3p, hsa-miR-887-5p, hsa-miR-363-3p, hsa-miR-484, hsa-miR-4709-3p, hsa-miR-3689c, hsa-miR-1-3p, hsa-miR-6849-3p, hsa-miR-6720-5p, hsa-miR-3122, hsa-miR-6771-3p, hsa-miR-367-3p, hsa-miR-4522
